positive regulation of mating projection assembly
Candidozyma auris, Gene Ontology annotations

Any process that activates or increases the frequency, rate or extent of mating projection assembly.

Identifier: GO:1902917
Synonyms: up regulation of mating projection assembly; up-regulation of mating projection assembly; upregulation of mating projection assembly
Parent terms: is a regulation of mating projection assembly; is a positive regulation of developmental process; is a positive regulation of plasma membrane bounded cell projection assembly; part of positive regulation of conjugation with cellular fusion
Regulates: positively regulates mating projection formation
Aspect: biological process
Evidence codes: IEA electronic annotation

Genes annotated directly: acts upstream of or within, IEA (4):
- B9J08_000269
- B9J08_000417
- B9J08_004456
- RAS1 (Ras family GTPase RAS1)
